Organism: Canis lupus familiaris
Source: Gene Ontology annotations
Aspect: molecular function
Evidence codes: IEA electronic annotation

Genes annotated directly: enables, IEA (7):
G6PC1, NCEH1, PDE2A, PNP, RELA, SLC34A2, STAT5A

GO term: phosphate ion binding
Binding to a phosphate ion.
Identifier: GO:0042301
Parent terms: is a anion binding
